Organism: Homo sapiens
Source: Probes & Drugs

Targets (6):
- AURKA (aurora kinase A): biochemical pActivity 6.0
- AURKB (aurora kinase B): biochemical pActivity 7.4
- CYP1A1 (cytochrome P450 family 1 subfamily A member 1): inhibitor; biochemical pActivity 6.68
- CYP1B1 (cytochrome P450 family 1 subfamily B member 1): inhibitor; biochemical pActivity 7.46
- FLT3 (fms related receptor tyrosine kinase 3): inhibitor; biochemical pActivity 5.96
- KDR (kinase insert domain receptor): inhibitor; biochemical pActivity 6.1

Compound: EUPATORIN
